# osteogenesis imperfecta type 10

Organism: Drosophila melanogaster
Source: Alliance of Genome Resources disease annotations
Evidence codes: IEA electronic annotation

An osteogenesis imperfecta that has material basis in mutation in the SERPINH gene on chromosome 11q13.

Associated genes (2):
- Spn77Bb (Serpin 77Bb): implicated via orthology, IEA based on SERPINH1 (Hsa)
- Spn77Bc (Serpin 77Bc): implicated via orthology, IEA based on SERPINH1 (Hsa)

Identifier: DOID:0110346
Synonyms: OI10; OI, type X; osteogenesis imperfecta type X
Parent terms: is a autosomal recessive disease; is a osteogenesis imperfecta
